GO term: regulation of establishment or maintenance of cell polarity
Species: Homo sapiens
Database: Gene Ontology annotations
Description: Any process that modulates the frequency, rate or extent of the specification, formation or maintenance of anisotropic intracellular organization or cell growth patterns.
Identifier: GO:0032878
Parent terms: is a regulation of cellular process
Regulates: regulates establishment or maintenance of cell polarity
Child terms with annotated genes: regulation of establishment of cell polarity (21); regulation of establishment or maintenance of cell polarity regulating cell shape (1)
Aspect: biological process
Evidence codes: IBA biological aspect of ancestor; IDA direct assay; IMP mutant phenotype

Genes annotated directly (3):
- LLGL1 (LLGL scribble cell polarity complex component 1): involved in, IBA
- LLGL2 (LLGL scribble cell polarity complex component 2): involved in, IDA PMID:12725730; IBA
- TEK (TEK receptor tyrosine kinase): involved in, IMP PMID:18425119

Further genes annotated to more specific terms (21):
ABL1, ABL2, ANKFN1, ARFGEF1, CDH5, CFL1, CYRIB, DOCK8, FLOT2, GSN, KANK1, KIF20B, KRIT1, PLEKHG3, RACK1, RAP1B, RIPOR2, ROCK1, ROCK2, RUFY3, SHTN1
